Tyrosine-protein phosphatase non-receptor type 2 (PTPN2)
Therapeutic Target Database, clinical trial target

Gene: PTPN2
Synonyms: T-cell protein-tyrosine phosphatase; TCPTP
EC number: EC 3.1.3.48
Function: Non-receptor type tyrosine-specific phosphatase that dephosphorylates receptor protein tyrosine kinases including INSR, EGFR, CSF1R, PDGFR. Also dephosphorylates non-receptor protein tyrosine kinases like JAK1, JAK2, JAK3, Src family kinases, STAT1, STAT3 and STAT6 either in the nucleus or the cytoplasm. Negatively regulates numerous signaling pathways and biological processes like hematopoiesis, inflammatory response, cell proliferation and differentiation, and glucose homeostasis. Plays a multifaceted and important role in the development of the immune system. Functions in T-cell receptor signaling through dephosphorylation of FYN and LCK to control T-cells differentiation and activation. Dephosphorylates CSF1R, negatively regulating its downstream signaling and macrophage differentiation. Negatively regulates cytokine (IL2/interleukin-2 and interferon)-mediated signaling through dephosphorylation of the cytoplasmic kinases JAK1, JAK3 and their substrate STAT1, that propagate signaling downstream of the cytokine receptors. Also regulates the IL6/interleukin-6 and IL4/interleukin-4 cytokine signaling through dephosphorylation of STAT3 and STAT6 respectively. In addition to the immune system, it is involved in anchorage-dependent, negative regulation of EGF-stimulated cell growth. Activated by the integrin ITGA1/ITGB1, it dephosphorylates EGFR and negatively regulates EGF signaling. Dephosphorylates PDGFRB and negatively regulates platelet-derived growth factor receptor-beta signaling pathway and therefore cell proliferation. Negatively regulates tumor necrosis factor-mediated signaling downstream via MAPK through SRC dephosphorylation. May also regulate the hepatocyte growth factor receptor signaling pathway through dephosphorylation of the hepatocyte growth factor receptor MET. Plays also an important role in glucose homeostasis. For instance, negatively regulates the insulin receptor signaling pathway through the dephosphorylation of INSR and control gluconeogenesis and liver glucose production through negative regulation of the IL6 signaling pathways. May also bind DNA.

Drugs by highest clinical status
Phase 1: ABBV-CLS-579
